Relations of Homo sapiens ITGB3BP in MSigDB transcription factor motif sets, through Pathway Commons

ITGB3BP has its expression controlled by CEBPD; CEBPG; DBP; DDIT3; ELK1; ETS1; FOXQ1; GATA1; GATA6; HOXA9; MEF2A; MEIS1; PAX2; PAX6; POU3F2; RFX1; TBP; VSX1; ZEB1.